Organism: Homo sapiens
Source: Human Phenotype Ontology gene annotations

Genes with this phenotype in their diseases (2):
- POR (cytochrome p450 oxidoreductase): Congenital adrenal hyperplasia due to cytochrome P450 oxidoreductase deficiency (ORPHA:95699, very rare)
- MGAT2 (alpha-1,6-mannosyl-glycoprotein 2-beta-N-acetylglucosaminyltransferase): MGAT2-congenital disorder of glycosylation (OMIM:212066)

Phenotype: Midfrontal capillary hemangioma
Identifier: HP:0007466
Parent terms: is a Facial capillary hemangioma
